neurolemma
Homo sapiens, Harmonizome dataset TISSUES Text-mining Tissue Protein Expression Evidence Scores

The thin membrane spirally enwrapping the myelin layers of certain fibers, especially of peripheral nerves, or the axons of certain unmyelinated nerve fibers. (BRENDA Tissue and Enzyme Source Ontology, BTO_0003048)

Set type: tissue
Association: protein-tissue associations from automated text-mining of biomedical literature
Measurement: association by text-mining

Genes (22):
PLXDC1 LGI1 ENTPD5 MAG GAN APOD CD200 IDH1 TSKU TAC1 G6PC1 IDH2 NF1 PRNP TYR NGF SLC2A1 NT5E GUCY2C LPA NPR1 GDNF
